RNA catabolic process
Pseudomonas aeruginosa PAO1, Gene Ontology annotations

The chemical reactions and pathways resulting in the breakdown of RNA, ribonucleic acid, one of the two main type of nucleic acid, consisting of a long, unbranched macromolecule formed from ribonucleotides joined in 3',5'-phosphodiester linkage.

Identifier: GO:0006401
Synonyms: RNA breakdown; RNA catabolism; RNA degradation
Parent terms: is a RNA metabolic process; is a nucleic acid catabolic process
Child terms with annotated genes: mRNA catabolic process (5); rRNA catabolic process (1); tRNA decay (1); DNA replication, removal of RNA primer (1); polyadenylation-dependent RNA catabolic process (1); RNA surveillance (1)
Aspect: biological process
Evidence codes: IBA biological aspect of ancestor; IEA electronic annotation

Genes annotated directly (3):
- PA5048 (nuclease): involved in, IBA
- PA5335 (hypothetical protein): involved in, IBA
- pnp (polynucleotide phosphorylase): involved in, IBA

Genes annotated directly: involved in, IEA (4):
rnhB rnhA rhl PA2840

Complexes and other annotated entities (1):
- PAO1 regulatory RNA RsmZ: involved in, IEA

Further genes annotated to more specific terms (7):
- cca (multifunctional tRNA nucleotidyl transferase/2'3'-cyclic phosphodiesterase/2'nucleotidase/phosphatase)
- pcnB (poly(A) polymerase)
- rne (ribonuclease E)
- rnr (exoribonuclease R)
- rph (ribonuclease PH)
- rppH
- rsmA (carbon storage regulator)
